Organism: Homo sapiens
Source: miEAA, GO Annotations indirect mature

microRNAs (169):
hsa-let-7b-5p, hsa-let-7e-5p, hsa-miR-1-3p, hsa-miR-1-5p, hsa-miR-10a-3p, hsa-miR-10a-5p, hsa-miR-10b-5p, hsa-miR-122b-5p, hsa-miR-124-3p, hsa-miR-1255a, hsa-miR-1255b-5p, hsa-miR-1268a, hsa-miR-1268b, hsa-miR-1272, hsa-miR-1277-5p, hsa-miR-1301-3p, hsa-miR-132-3p, hsa-miR-134-5p, hsa-miR-135a-3p, hsa-miR-149-5p, hsa-miR-155-5p, hsa-miR-15a-5p, hsa-miR-16-5p, hsa-miR-182-5p, hsa-miR-185-3p,
hsa-miR-185-5p, hsa-miR-18a-5p, hsa-miR-18b-5p, hsa-miR-192-5p, hsa-miR-193b-3p, hsa-miR-19a-3p, hsa-miR-19b-3p, hsa-miR-200c-3p, hsa-miR-203a-3p, hsa-miR-203a-5p, hsa-miR-204-5p, hsa-miR-206, hsa-miR-21-5p, hsa-miR-210-3p, hsa-miR-211-3p, hsa-miR-22-3p, hsa-miR-25-3p, hsa-miR-27b-3p, hsa-miR-29b-2-5p, hsa-miR-302c-3p, hsa-miR-30a-5p, hsa-miR-3127-5p, hsa-miR-3145-5p, hsa-miR-3175, hsa-miR-3179,
hsa-miR-3202, hsa-miR-329-3p, hsa-miR-335-3p, hsa-miR-335-5p, hsa-miR-337-3p, hsa-miR-339-5p, hsa-miR-340-3p, hsa-miR-362-3p, hsa-miR-3620-3p, hsa-miR-3646, hsa-miR-365a-5p, hsa-miR-365b-5p, hsa-miR-375-3p, hsa-miR-3912-5p, hsa-miR-3941, hsa-miR-3942-3p, hsa-miR-3944-5p, hsa-miR-412-3p, hsa-miR-423-3p, hsa-miR-4270, hsa-miR-4287, hsa-miR-4306, hsa-miR-432-3p, hsa-miR-4441, hsa-miR-4452,
hsa-miR-4470, hsa-miR-4471, hsa-miR-4473, hsa-miR-4475, hsa-miR-4486, hsa-miR-4638-5p, hsa-miR-4644, hsa-miR-4660, hsa-miR-4671-3p, hsa-miR-4684-5p, hsa-miR-4685-3p, hsa-miR-4704-5p, hsa-miR-4709-3p, hsa-miR-4720-5p, hsa-miR-4722-3p, hsa-miR-4735-3p, hsa-miR-4747-5p, hsa-miR-4761-5p, hsa-miR-4763-5p, hsa-miR-4769-3p, hsa-miR-4799-5p, hsa-miR-483-3p, hsa-miR-487a-3p, hsa-miR-487b-3p, hsa-miR-5000-5p,
hsa-miR-5002-5p, hsa-miR-5047, hsa-miR-506-5p, hsa-miR-508-5p, hsa-miR-512-3p, hsa-miR-5193, hsa-miR-5196-5p, hsa-miR-520f-3p, hsa-miR-541-5p, hsa-miR-548c-3p, hsa-miR-550b-3p, hsa-miR-551b-5p, hsa-miR-561-5p, hsa-miR-5690, hsa-miR-5692a, hsa-miR-5692b, hsa-miR-5692c, hsa-miR-585-3p, hsa-miR-603, hsa-miR-613, hsa-miR-615-3p, hsa-miR-636, hsa-miR-6510-5p, hsa-miR-6512-3p, hsa-miR-655-3p,
hsa-miR-659-3p, hsa-miR-6715a-3p, hsa-miR-6720-5p, hsa-miR-6727-3p, hsa-miR-6731-5p, hsa-miR-6736-3p, hsa-miR-6744-5p, hsa-miR-6748-3p, hsa-miR-6750-5p, hsa-miR-6754-3p, hsa-miR-6754-5p, hsa-miR-6771-3p, hsa-miR-6787-3p, hsa-miR-6791-3p, hsa-miR-6798-5p, hsa-miR-6805-5p, hsa-miR-6809-5p, hsa-miR-6817-5p, hsa-miR-6822-5p, hsa-miR-6827-3p, hsa-miR-6829-3p, hsa-miR-6829-5p, hsa-miR-6830-5p, hsa-miR-6837-3p, hsa-miR-6846-5p,
hsa-miR-6848-5p, hsa-miR-6849-3p, hsa-miR-6864-5p, hsa-miR-6881-3p, hsa-miR-6882-3p, hsa-miR-6894-3p, hsa-miR-7152-3p, hsa-miR-7515, hsa-miR-759, hsa-miR-766-3p, hsa-miR-8059, hsa-miR-8066, hsa-miR-8085, hsa-miR-8485, hsa-miR-877-3p, hsa-miR-942-5p, hsa-miR-95-5p, hsa-miR-9500, hsa-miR-96-5p

microRNA set: nerve growth factor signaling pathway (GO:0038180)
